MP_ABNORMAL_CHROMOSOME_MORPHOLOGY
Mus musculus, MSigDB 2026.2.Mm, Mammalian Phenotype Ontology

any structural anomaly of the compact, intertwined molecules of DNA found in the nucleus which carry genetic information

Exact source: MP:0003702

Members (116):
Abraxas2, Anp32b, Apc, Arhgap1, Atad5, Atm, Aurka, Aurkb, Brca1, Brca2, Brip1, Btrc, Bub1, Bub1b, Bub3, Ccp110, Cdc20, Cdc25a, Cdkn1a, Cdx2, Cenpa, Cenpc1, Cep135, Cep57, Cep63,
Chek2, Col1a1, Ctc1, Dclre1a, Ddx11, Dido1, Dkc1, Dna2, Dot1l, Ercc1, Ercc6l, Fan1, Fanca, Fancc, Fancf, Fen1, Fmr1, Fus, Gadd45a, Gata1, H3f3b, Hdac8, Hells, Hormad1, Hus1,
Kat6a, Kat8, Katnb1, Kif22, Klf14, Lats2, Lmna, Mad1l1, Mad2l1, Mad2l1bp, Map9, Mbd1, Mcm8, Mcm9, Mcph1, Nabp2, Neil2, Nek7, Nipbl, Nsmce2, Oga, Pds5b, Pelo, Pif1, Pinx1,
Plk1, Plk3, Plpp7, Pold3, Pot1a, Ptpn11, Rad21l, Rad54l, Rae1, Ranbp2, Rb1, Recql, Rtel1, Sgo1, Sirt1, Sirt2, Slx4, Spast, Spdya, Spi1, Stag1, Swsap1, Tdp2, Ten1, Terc,
Tert, Tgfbi, Tinf2, Tm9sf5, Top3b, Topors, Tpx2, Trim24, Trp53, Trp53bp1, Trp63, Trp73, Tyr, Ube2b, Usp44, Vcpip1
